Compound: CHEMBL271669
Species: Homo sapiens
Database: DSigDB
Evidence: PubChem bioassay activity

Targets (1):
- RELA (RELA proto-oncogene, NF-kB subunit): DR_IC50 0.5619 uM
